# podosome core

Organism: Rattus norvegicus
Source: Gene Ontology annotations
Aspect: cellular component
Evidence codes: IDA direct assay

The F-actin-rich core of an adhesion structure characterized by formation upon cell substrate contact and localization at the substrate-attached part of the cell.

Genes annotated directly (3):
- Actr3 (actin related protein 3): located in, IDA PMID:24290759
- Actr2 (actin related protein 2): located in, IDA PMID:23158496
- Arpc2 (actin related protein 2/3 complex, subunit 2): located in, IDA PMID:17224451

Identifier: GO:0061825
Parent terms: is a cellular anatomical structure; part of podosome
